Gene set: PDK2
Species: Homo sapiens
Database: Harmonizome dataset Pathway Commons Protein-Protein Interactions
Description: pyruvate dehydrogenase kinase, isozyme 2. This gene encodes a member of the pyruvate dehydrogenase kinase family. The encoded protein phosphorylates pyruvate dehydrogenase, down-regulating the activity of the mitochondrial pyruvate dehydrogenase complex. Overexpression of this gene may play a role in both cancer and diabetes. Alternatively spliced transcript variants encoding multiple isoforms have been observed for this gene. [provided by RefSeq, Dec 2010] (NCBI Entrez Gene Database, 5164)
Link: http://www.ncbi.nlm.nih.gov/gene/5164
Set type: interacting protein
Association: protein-protein associations from low-throughput or high-throughput protein-protein interaction data
Measurement: association by data aggregation

Genes (17):
AKT1 CTTN DLAT DLD HIC2 HNF4A HTT ISOC2 MAX MYC PDHA1 PDHA2 PDHB PDHX PDK1 SGK1 VSIG4
